Organism: Caenorhabditis elegans
Source: Gene Ontology annotations
Aspect: molecular function
Evidence codes: IEA electronic annotation; ISS sequence or structural similarity

Genes annotated directly (1):
- clp-3 (Calpain catalytic domain-containing protein): enables, ISS PMID:12410314

Genes annotated directly: enables, IEA (45):
- clp-6 (Calpain catalytic domain-containing protein)
- ulp-5 (Ubiquitin-like protease family profile domain-containing protein)
- clp-8 (Calpain catalytic domain-containing protein)
- Y71H2AR.2
- cpr-2
- R09F10.1 (Papain family cysteine protease)
- C32B5.13
- tag-196 (Cathepsin F)
- clp-9 (Calpain catalytic domain-containing protein;RanBP2-type domain-containing protein)
- csp-3 (Non-catalytic caspase homolog csp-3)
- W07B8.4
- Y113G7B.15 (Pept_C1 domain-containing protein)
- cpr-9
- ulp-2 (Ubiquitin-like protease 2;Ubiquitin-like protease family profile domain-containing protein)
- atg-4.1 (Cysteine protease atg-4.1)
- ulp-1 (Sentrin-specific protease)
- cpr-3 (Cathepsin B-like cysteine proteinase 3)
- csp-2 (Putative inactive caspase subunit p14)
- clp-2 (Calpain catalytic domain-containing protein)
- C32B5.7
- atg-4.2 (Cysteine protease atg-4.2)
- tag-329 (Cysteine proteinase)
- clp-7 (Calpain catalytic domain-containing protein)
- cpr-8
- cpr-4 (Cathepsin B-like cysteine proteinase 4)
- cpz-2 (cathepsin X)
- Y65B4A.2
- Y51A2D.8 (Cysteine proteinase)
- Y40H7A.10 (Cathepsin L-like proteinase)
- F15D4.4
- K02E7.10
- ulp-4 (Ubiquitin-like protease 4)
- cpr-6 (Cathepsin B-like cysteine proteinase 6)
- Y51A2D.1 (Pept_C1 domain-containing protein)
- cpl-1 (Cathepsin L-like)
- Y71H2AM.25
- F32H5.1
- ced-3 (Cell death protein 3 subunit p17)
- ulp-3 (Ubiquitin-like protease family profile domain-containing protein)
- R07E3.1 (Papain family cysteine protease;Pept_C1 domain-containing protein)
- F26E4.3
- csp-1 (Caspase A subunit p16)
- cpz-1 (Cathepsin Z-1)
- cpr-5 (Cathepsin B-like cysteine proteinase 5)
- cpr-1 (Gut-specific cysteine proteinase)

Further genes annotated to more specific terms (83):
clp-1, clp-4, T28A8.5, Y57A10A.4, clpr-1, Y97E10AR.4, C49C3.8, ZK402.1, CD4.8, ogr-2, C34F6.9, duo-1, usp-5, M57.1, F28H6.4, Y55F3AM.9, clp-10, C04E6.5, C17C3.15, Y57A10A.8, set-24, usp-4, usp-48, usp-3, Y67D2.2,
R05D7.2, otub-3, lgmn-1, F35B3.3, T05H10.1, B0212.3, usp-46, T28A8.3, Y57A10A.5, pigk-1, T28A8.4, ZK430.5, duo-3, atx-3, otub-1, cyk-3, usp-33, set-5, malt-1, ZK402.5, T24B8.7, T28A8.6, H12I13.1, clpr-2, Y14H12B.2,
F07A11.4, ubh-4, ubh-2, M04C9.3, odr-8, H05C05.2, clpr-3, C16A11.4, usp-39, usp-14, josd-1, math-33, hum-1, Y97E10AR.3, B0205.9, cyld-1, B0205.1, usp28, fce-2, T22F3.2, Y45F10C.1, clpr-4, otub-4, tra-3, Y73B3B.1,
usp-50, Y57A10A.2, sep-1, ubh-3, otub-2, C16A11.3, F59E12.6, ubh-1

GO term: cysteine-type peptidase activity
Catalysis of the hydrolysis of peptide bonds in a polypeptide chain by a mechanism in which the sulfhydryl group of a cysteine residue at the active center acts as a nucleophile.
Identifier: GO:0008234
Parent terms: is a peptidase activity
Child terms with annotated genes: cysteine-type endopeptidase activity (86); cysteine-type deubiquitinase activity (36); pyroglutamyl-peptidase activity (1); deSUMOylase activity (4); cysteine-type exopeptidase activity (3); deUFMylase activity (1)
